bcam
Homo sapiens, Harmonizome dataset GeneRIF Biological Term Annotations

basal cell adhesion molecule (Lutheran blood group). This gene encodes Lutheran blood group glycoprotein, a member of the immunoglobulin superfamily and a receptor for the extracellular matrix protein, laminin. The protein contains five extracellular immunoglobulin domains, a single transmembrane domain, and a short C-terminal cytoplasmic tail. This protein may play a role in epithelial cell cancer and in vaso-occlusion of red blood cells in sickle cell disease. Polymorphisms in this gene define some of the antigens in the Lutheran system and also the Auberger system. Inactivating variants of this gene result in the recessive Lutheran null phenotype, Lu(a-b-), of the Lutheran blood group. Two transcript variants encoding different isoforms have been found for this gene. [provided by RefSeq, May 2012] (NCBI Entrez Gene Database, 4059)

Set type: biological term
Association: gene-biological term associations from literature-supported statements describing functions of genes
Measurement: association by literature curation

Genes (3):
- LAMA5 (laminin subunit alpha 5)
- ACKR1 (atypical chemokine receptor 1 (Duffy blood group))
- BCAM (basal cell adhesion molecule (Lutheran blood group))
